# RNF2 (ring finger protein 2) (part 1 of 5)

Organism: Homo sapiens
Source: TFLink, small- and large-scale evidence

Targets (14765):
HOXA5, PPP1R1C, S100PBP, IFRD1, METTL17, UNKL, NFX1, FXYD5, TIMM9, CKAP2, BBLN, ZNF875, ZNF586, KPNA7, ATP1B1, F12, SRM, AHSA2P, ARHGAP6, NT5C3B, TANGO2, B3GALT4, RSBN1, IL15, TM6SF2,
STXBP6, TMSB15B, MRAP, ADGRE3, CCDC66, PRSS56, DHX36, RBM4, RPS20, POLG2, ERMP1, BFAR, P2RY8, RNF144A, PSMB8, CHN2, ZNF607, MMUT, KAT7, PPP1R26, DENND2A, IHO1, YTHDF2, NDST4, CLXN,
GPR155, B4GALNT3, SETD2, SEC23IP, PHLDA2, OR11L1, CRIPT, NLRP1, GAGE10, HSPBP1, NANOG, DEPTOR, SETBP1, RGS2, EIF4A2, ZNF37A, TIMM10B, ZC2HC1A, EIF2S3B, C1orf185, SNX13, ZBTB7C, VWC2, HLF, RPP25L,
NACAD, RPE65, SLC35F1, EFR3B, TOPORS, HOXC13, ZNF92, INSM2, PCTP, COQ3, DYNC2I2, FAM8A1, CTAGE1, RFX5, KRTAP2-4, AUH, CTDNEP1, SIX6, YKT6, CIDEA, TMEM170A, HACD3, CPSF2, SPATA33, SLC71A1,
NTHL1, NAA15, PHF21B, TINCR, TRPC4AP, DENND1A, RNASE12, ARFGAP3, RPL9, IGSF9B, PSMC2, CPED1, ABCC12, DPCD, LHX5, VGF, TNNC1, CNN2, CD37, SPATS2, HSD17B6, CARD19, CEP104, MYO18A, GPR88,
RRP9, LYPD8, SLC35F4, TTC39B, MGAT5B, SLC25A16, EHF, EIF5, SLC25A11, RSPH9, KPNA4, EXOSC2, CCDC90B, TAFAZZIN, PIF1, CCDC138, TRIM15, LBH, RHOBTB3, PROX1, RBM12, SCG2, LRRC75A, ZNF3, PLAAT3,
IL27, MPHOSPH10, ITGA5, KCNAB1, TLL2, MGRN1, ZSCAN18, CD28, IQCE, MIEN1, TEAD3, ZFAT, MDFI, TRAK1, SLC25A25, ZIC1, TAS2R42, SSBP1, RWDD2A, PHACTR1, POLR2L, CCDC186, ARFGAP1, SH3GL1, SEC13,
MIS12, SPRYD7, ACP6, ZNF395, BTN3A3, ZNF772, IRAG2, CCDC190, TRBJ2-3, ABCC3, ZNF670-ZNF695, FCRL2, PLVAP, CHST14, EIF3B, MARCHF9, HEPN1, ZHX1-C8orf76, RTF2, NUP133, H2BC1, ACVR1, IKZF3, PIN1, CAVIN2,
FAM171B, EIF2D, JCAD, NEK7, ABLIM2, KCNC3, PBLD, GAB2, HCAR1, SIPA1L3, CR1L, ABHD4, STOML2, BAIAP3, HMGCL, NDUFA7, ZNF219, ZNF48, POLR2C, RASSF4, CDC7, LMNB1, FKBP4, GFI1, TUBGCP2,
SLC25A30, FCGR3B, OBI1, CHMP2A, GOLPH3L, CAPZA1, SPRYD4, SLIT3, MSL1, CENPI, CBLN2, SLC25A5, GGCX, DPP8, SENP3, NENF, BRD9, ATP1A3, BMP2, CYP27C1, DHX58, CCL28, ZGRF1, TLL1, LLGL1,
TRPV6, SECTM1, INSRR, HIF3A, CD3G, NKX3-1, KIF2A, SLC15A3, RHOQ, DERL3, ITGB3, SLC25A12, PIGX, LRATD2, ADRA1A, SENP2, S100A16, EBAG9, NBEAL1, YIPF1, DRC12, ELP2, PLSCR2, ZNF787, RLF,
MELTF, BATF2, AANAT, TLE6, FOXB1, TTBK1, ADGRG1, OCLN, FHIT, WSCD2, CNOT2, IL18R1, EGR2, GLOD4, IRX4, POLR2J, RBL2, SMYD5, HIPK3, RBM44, AMHR2, NDUFB10, SLC8A3, KRTDAP, AOX1,
UPRT, SNUPN, TAF3, LRCH3, CLCC1, PPP2R3C, CYP26A1, ZSWIM5, SMURF1, LBX1, CYSTM1, ZNF521, JAK3, AP3B1, ALX4, EEFSEC, TFAM, KRABD2, USP13, TRIP13, COQ5, FIG4, TENT5B, TGM5, RETREG2,
AGBL1, TMEM238, ELOB, OOSP2, UBE2D1, ATP8B4, EXOSC6, SLAMF6, MRPL4, SH2D2A, GALNT16, DDX42, COX11, OXSM, LELP1, SLC10A7, GNG7, CUEDC2, ATXN2L, PRRT1B, CCDC102A, P4HTM, UTP3, SLC31A1, NR2C1,
CDC42BPG, CRBN, BUD13, C2orf81, IL12B, UBXN4, PTH2, RSPH3, TSLIG3A, PA2G4, AP3D1, MCM4, DAXX, FPR2, GAB3, LRRC8D, ODAD1, HGH1, EVC, MARCHF2, FUT7, CBLL1, MACROD2, DRC5, ARL2-SNX15,
ATF1, TRAV1-2, WRAP73, KLF13, UGCG, APEX1, MRPL27, SPAG9, DHX9, STIL, MPDU1, SAMD15, NQO1, SLC19A2, IDH1, KAT6A, TEDC2, LARGE1, AFF4, F2RL2, MCHR1, CENPN, MYL2, EIF2AK4, TM7SF3,
ST8SIA5, PDXP, MFAP3L, MDP1, LMX1B, STRN3, DDX60, B4GALT3, USP44, RAB28, MRPL46, HEATR1, TBC1D7, CACNA1C, IDNK, PRDX2, FBXO33, AKR1D1, MRFAP1L1, FCHO2, FOXJ3, SLC35G1, FNIP2, TSC2, FRMD4B,
KCNA7, PRKAB2, EBPL, TTC23L, DECR2, MXRA8, COL15A1, TRAJ54, RIN1, ASIC3, NT5DC4, METTL8, LRP12, RBM45, MYL4, NXNL1, VPS39, CTSK, RNF10, PRP4K, ZFPL1, TYSND1, PKNOX1, EPAS1, TACC2,
XRRA1, SAA1, ZNF528, RNF182, H1-4, SPEF2, CREB5, ZGPAT, MAP3K21, LIG4, HOXA6, LRRC46, HRC, MOSPD3, PIGB, ITLN2, SLC9A8, TAP1, ATP5F1E, CABP5, DISP1, SINHCAF, MPHOSPH6, GLMP, ADIPOR1,
NSMCE2, FXYD7, USP47, ZNRD2, VIM, KIF7, FBLIM1, SPSB2, ZNF846, PRDM12, HAPLN4, PIANP, PTPN22, ANXA5, AHNAK2, ABCB5, EIF3L, RSPH6A, TRIP12, TSPAN2, BMF, CALHM5, RFFL, CD226, PMVK,
LTBP2, PTPRU, FFAR2, CPS1, PGM5, OSBPL5, TBL2, SEC61A2, MAP4K1, OVCA2, MAMDC4, SEMA3F, NIM1K, RHEBL1, RAD21, ITFG2, FMR1, CUL5, SCNN1G, HINT2, MED14, TFB1M, TRIQK, TM2D1, GTF2IRD1,
EXOSC4, GSG1, SLC3A1, TIMM50, NEMP2, ANKRD52, PIK3R5, SEPHS2, GRID2IP, ZNF513, TCF7L1, ANK2, SNRNP35, TRIM13, TMEM123, CERCAM, SERPINB9, PPP1R18, ANKRD36B, HDDC2, IGFN1, BHMT, FAR2, ACAA1, PHYKPL,
MRPS28, LDLRAP1, SLC4A8, TOMM70, SNX11, GLI4, NOXRED1, METTL2B, PTGDS, IL10RA, OSTM1, PRSS45P, KRTAP21-1, TTYH2, LHCGR, BLNK, CDH12, ITGB3BP, TRIM44, UNC119, NAGLU, COL20A1, ACTL8, ATAT1, UBAP2,
IL1RAPL2, LHX6, SDCBP, NR0B1, RING1, TLK2, PKD2, PRDM2, ANKRD46, QRSL1, RPTOR, SUPT16H, CHURC1-FNTB, GEN1, CDCA5, NARS2, THEMIS2, ABCC1, COL24A1, LDAH, PSMA4, KCNN1, SAXO5, CDC34, ROBO2,
ACBD7, CIAO3, ZNF292, TM9SF1, AP1AR, CD72, MDH1, TAF9, TNFSF15, CSF3R, ATP6V0C, CHPT1, SLC7A5, LRAT, RAX, DPY19L2, MAFF, RBM5, TRAPPC2L, ZNF138, EARS2, LHB, UBE2E3, IVD, COPS3,
AVEN, TRBV9, MBOAT1, TRAJ22, EFTUD2, PDE2A, MRS2, SPDYA, SEPTIN7, WDR55, RPS26, DRAM2, ARIH2, CYP2U1, TOMM40L, FAM228B, RASAL2, ALDH1A1, ART1, DKK1, DBI, TBCC, TOB2, GPATCH11, SAFB,
RSAD1, ANO10, KANK2, INPP1, CLEC2L, SPRED1, SYP, NEK2, SMIM10L2B, SVOP, SGSM2, AGK, ATM, PODXL2, PTPN20, ZNF775, FAM114A2, MAPK8IP3, GFM2, POMT1, ASAH1, JAG2, ZNF653, FAM110C, CAMK2B,
NDUFC1, STARD6, GPR50, PTGER4, CALCOCO1, MAPRE3, ATP5MJ, TRIAP1, NELFCD, PLOD1, CCT5, OLR1, HMCN1, PDE6D, DHX8, RABEP1, KRTAP19-4, TNKS, AIFM1, RHOC, CHIT1, PRR15, COL25A1, AK7, NAMPT,
RASL11A, LYRM9, MEPCE, OCEL1, ZNF623, SOX18, RAD17, TDRD1, NDUFAF6, DYNLL2, THAP10, TBC1D10C, SLC2A4RG, CFH, PDIA5, ALDH3A1, CCDC81, LVRN, KMT2A, TRPM4, CCR7, ELF2, CCDC14, GNAS, SVOPL,
SMCR8, C19orf44, SUSD4, GARIN1B, WDR26, OAT, DHRS7, VPS13A, PRKDC, PSMA2, SUOX, TFG, LAPTM4A, NCAM1, MED26, NEU3, KANSL3, OPA3, ALG8, DUSP6, SYN1, TXNIP, CCDC57, GNE, LYSET,
NAA60, SEL1L, COL6A3, CACNA1E, DUT, C1GALT1C1, SNAPC3, CNBD1, GTF3C4, MOB3C, TAF4, SCN8A, APAF1, GPT2, SIGLEC5, GPSM3, GALNT14, ZNF561, CD302, C14orf119, MON1A, DRC9, HSF2BP, SLC8B1, LCE2C,
FBXO27, GFOD1, ZBED6, TFEC, RNPEPL1, STYX, DCAF8, WDHD1, TMTC3, PEX13, LMO7, ZNF541, SFTPA2, ASH2L, LRRC40, ERO1A, AGTRAP, PCSK9, POLR3A, DHDDS, BAMBI, ST14, STX16-NPEPL1, SDR39U1, RFXAP,
IRF2BP2, PLCG2, EID2B, IER5L, PRAM1, GAS1, CCDC92, EIF2B1, FREM3, SCML1, TBC1D2, NFKBID, MRPL24, MARF1, TCF7L2, TNPO1, ZNF106, MAN1A1, BSX, TSPYL5, PLPP6, NIT2, BLOC1S4, ATF4, OFD1,
KDM4B, HES3, DNMT3B, FRY, GGACT, GTF2I, HCFC2, LRRC27, BRI3, OR7G1, INF2, SLC46A1, CCDC181, PHKB, TUBE1, RAD54B, SGPP2, IGFBP4, GCM1, AURKAIP1, MRPS11, RPL31, MAN2A2, MT-CO2, MED25,
EFCAB5, ETV3, APCDD1, PDLIM2, SDC1, GPR173, GATA1, TJP3, HELQ, MAGEB2, SLC6A8, TMEM87A, ASPNAT, PCDH1, FOXC1, NUP62CL, KRT77, REST, FKBP8, NT5C2, NOTO, PODNL1, RBM18, VRK2, FBXL19,
RBM12B, KIAA2012, LRIT3, GDF2, METTL25, PGCKA1, PARN, CSMD1, INO80E, CHST13, RNF227, ST3GAL1, NUMBL, PINK1, RANBP17, RGS6, TOMM7, NPM1, ABHD14A-ACY1, EZR, MCOLN1, LRWD1, RBX1, IL5RA, ENO1,
CACNB2, HSP90B1, TLE1, OLIG2, SPACA6, CCNI, STMP1, TBKBP1, KCNH7, CCDC33, MAD2L2, OTOA, DIO1, DNAH7, PPP6C, FAM43B, WDR5B, NAPEPLD, UTP15, ELP6, IL17RB, OSGEP, ATP6V0A2, SPPL3, SCRN2,
SIRAL2, ZFP82, RPS18, GTF2A2, MEMO1, TASL, C1QL1, SERPINE3, MET, VSX1, RNF220, CRTC2, ZC3H11A, CFAP300, VPS45, ERP44, FGL1, GOLM1, SLC35B1, DCTN1, PPP1CB, ZNF625, VLDLR, ZNF512B, TSC1,
GABRG3, PIGG, TBC1D32, DBNDD2, METTL21A, SEC16B, BRIX1, SH2B2, TREML1, SV2B, SP1, ATP13A2, RASAL3, HNRNPF, RAB2A, GIT2, TRNAU1AP, KCNC4, GTPBP4, PSMG2, CTSO, NRIP3, SLC60A2, ACLY, CD68,
AKT3, NPY, ARHGAP44, MIA3, SLC26A5, TRIM46, ABI3BP, SH2D3C, LOC112694756, ZNF366, RNF24, ZNF718, RIOX2, TMIGD3, TESPA1, ZNF140, ZNF254, ING2, ZNF250, PRKN, RUFY2, ZNRF2, MKNK1, P2RX4, PDK3,
CHRM1, GAB4, SYVN1, MRPL20, ZNF678, WHR1, ART5, HEXD, NLRP6, PLA2G2D, TBC1D12, PREPL, RASAL1, FOXN4, NOMO1, IGLV11-55, PLPP1, RADIL, TMEM239, ADRM1, PPP6R3, VWA8, SLC44A4, PROS1, MARCKSL1,
PIH1D1, C3, ERCC6, MYLK, ENDOD1, RPS29, CD46, XPNPEP3, OPA1, TSN, HMX3, CCNG1, KRTAP19-2, ARF1, POPDC2, EFCAB14, ALKBH7, PTGER2, GGPS1, KRTAP5-10, NUDT12, LTN1, RAD9B, NOC2L, HOXB13,
CCDC149, PTCH2, CDIPT, INKA2, NLGN2, TRAJ44, ATP6V1G2-DDX39B, LYPD6, GCH1, TIFA, CDC14A, HNRNPK, PHACTR2, CEP72, ARRDC2, LAMC2, PLAU, FAM180B, KCNK3, TJP1, HIP1, CRYL1, CLPP, PKMYT1, RXFP3,
DDX59, KCTD7, CNOT1, THAP3, ITPRID2, MRPS18A, NME3, TRAPPC14, COL14A1, GUCY2D, SH3BP1, ANKRD62, SPDEF, CDC20, SETD6, RAP1GAP, TRIM47, TEX10, FAM50A, NGEF, C5AR1, FGD2, IGLV9-49, ORMDL1, ITGAD,
CHI3L2, PSME1, SMC2, FAM221A, NUDCD3, SYNGR2, FPGS, MMP23B, PUS7L, VPS26A, TIMMDC1, DZIP1, GPX6, EPHB3, ZNF609, PPHLN1, HMGN2, HCK, SIAE, FLNB, AP3M2, DFFB, CELF1, ITM2A, SNX31,
PPP1CC, EPC1, LANCL2, RMI2, ZFP90, DIABLO, NEUROG3, YTHDC2, MBLAC2, NDUFS7, UBE2L6, NME5, INSR, TMPRSS3, ARPP19, KLHDC3, SUV39H2, DEDD2, ERLEC1, TRAJ53, ALDH1B1, ESRP2, NUDT15, BAP18, TLR5,
SCN4A, TEDDM1, HAUS8, THOC1, HIC1, RAB25, NBPF1, OAF, XK, CHMP4C, FEZ1, CCNYL1, GSTO1, MICB, BSN, ABCF3, ANXA2, CALHM4, FABP3, ALDH1A2, DDX39A, IL31, PPP1R3E, WDFY3, RAPGEF2,
AMZ2, AARS1, CD300LG, SAC3D1, UNC93A, BROX, MANEAL, EMC7, NSMCE4A, HDHD2, CHKB-CPT1B, TXNDC2, TTC22, RCBTB1, HMGB2, PARP10, DNAAF9, HAGHL, SURF1, GET1, KDM1A, MAP7D1, GPR153, RASSF10, HAUS3,
ZNF687, GCHFR, PYGO1, GTF3C5, ELOVL6, KTN1, COLEC11, ZNF304, BCKDK, ATG12, PLCL1, DET1, WDR43, DUOX2, MSH6, PPP1R42, JMJD1C, APOBEC3D, OSBPL8, TMSB10, C1QTNF6, ACSS1, TDRKH, NECAP2, GAL3ST3,
KLHL15, COP1, ZBTB18, ZNF451, GPAM, RTL10, PTEN, PLSCR1, MX2, ADAT1, KIAA1614, TTC32, BRIP1, NAA20, EWSR1, DNER, GOSR1, PSORS1C1, PEX10, TRAV18, ANO6, SPSB4, SST, DNAH14, ITIH3,
IRF2, NR2F6, KCNN2, XYLT2, SFXN3, CDK5RAP1, HDGF, ACVR1C, TYRO3, WDR83, LAMTOR3, NDRG4, SKIL, SAA2-SAA4, ZNF584, KLF14, LRP6, RAMP1, RRN3, SPAST, PTAR1, CFAP276, EXOSC3, KLC1, MT1M,
STRA8, GRID2, FZD8, TMEM182, SIX3, SNRNP200, USP39, TCEAL8, KIAA0232, PREP, UTF1, ZC2HC1C, RABGAP1L, SULF1, FNBP4, HSCB, EMP3, TMEM275, PC, PRKAR2B, C11orf96, C5orf46, PRKAA2, MICAL3, GUSB,
DPH6, DRAP1, RNF19B, IMPDH2, PRPF39, CLTCL1, ARMC6, RFX4, LARGE2, PEX5L, UFSP1, NMRAL1, KRT38, ZNF214, LDB1, FAM217B, MAPKBP1, PIP5K1C, SOWAHD, BEND2, GART, MAFB, SORL1, ZNF497, SPCS3,
FBXL15, PKNOX2, UBE2J1, UMAD1, KLRK1, TMBIM4, RBM47, ITPR2, CD59, IL22, UBXN2A, IL4I1, SPICE1, SP5, IFT74, GNG3, DYDC1, KLHDC4, ZNF10, HIGD1A, PIP4P2, HSDL1, FGD5, MTREX, PSKH1,
SGO1, PARP3, FIP1L1, NBEAL2, MON2, AKR1B1, IER3, LTBP4, RSPH14, VAPA, ANXA6, PLCH2, DNAJB13, LIPI, PAQR5, CHSY3, CGGBP1, LMBR1L, PAX2, HES7, EXOSC7, ATPAF2, UBE2G1, CYB5R2, ZNF329,
ARF3, PERM1, BLOC1S3, CITED1, CORIN, PPL, RSL1D1, DYNLT2, TRBV20-1, CWC27, GRIK1, B4GALT4, RANBP10, RAB22A, IGLV2-33, SLC24A1, ADAMTSL1, INTS7, LLGL2, BBX, VPS37A, KIF16B, XRN1, PPP2R2D, FBXO11,
HCN3, TRIM28, LRRK1, DAB2, HAVCR2, CRIPAK, SORCS2, UBL3, FZD10, NUDT6, NT5DC2, DCUN1D3, CC2D2A, ZBED10P, DHFR, PRPF8, DENND2B, FOXH1, SDF2L1, DIAPH1, MRC2, KRT8, VPS33B, ZNF619, POU2F1,
FRMD7, BUB3, ADSS2, AHCYL2, ACSL3, PNPLA4, ZNRF1, YPEL2, VHL, SRP72, ZNF568, SPG7, MBP, FRMPD4, GXYLT1, TMEM184C, DNAI2, UBE2F, PLB1, USP36, DCDC2C, HPCAL4, DCAF7, RPUSD3, EPHB2,
NCAPD3, SACK1E, SLC27A6, NKAPD1, KCTD11, TBX3, ZNF41, TAPBP, GLE1, CDK16, SLC26A3, RNF123, IGLV1-51, MED12, SOX2, CDH18, RGS3, FAM133B, FASN, TSKU, PSEN2, PTP4A2, TDRD6, KIN, STX1B,
USP16, UHRF1, TTK, SLC1A6, FHIP1B, INTS6, SNX17, CWC25, ZFTA, REV3L, TPPP2, RMC1, NT5C1A, PSMA7, PRAMEF1, CEP250, WDR53, FLVCR2, CLUH, DPAGT1, C1orf159, POM121L2, ACOT11, BEND6, GXYLT2,
BICRAL, HMCES, TNC, PURB, ZNF142, ITGA9, CATSPERH, UBE4A, INVS, BIRC2, KLHL20, UBE2V1, CAMP, ZMPSTE24, GTPBP2, PISD, C16orf95, TNNI3K, TMX4, SYNGAP1, DRC8, BICRA, OLA1, EPOR, COASY,
PLK1, CASP3, IRF7, SORBS1, CYP2S1, DGKQ, BHLHE22, OR2AT4, CIART, EFNB1, HPSE2, MOGAT1, PRRG2, SMARCD1, GRIFIN, SYT17, TRAIP, ZNF200, KDM1B, VMA21, USP46, RC3H2, BICDL1, ZNF428, ABCC5,
IL1R2, ERBIN, TRIT1, CHD1, TFF2, TMEM63B, TCP11L1, RPL39, GNAT2, DCUN1D5, RHEX, NAP1L4, ANKS1A, ZNHIT6, CCDC102B, ETNPPL, KNOP1, LMF2, KCTD2, MALT1, PROK2, PHGDH, MPV17L2, TRIM6-TRIM34, OBP2A,
TBC1D2B, GAD1, PCCB, SERPINH1, MYO18B, UBE2D3, TSPAN17, ZCCHC24, MICALL1, RNF141, SLFN13, RGMA, CRHBP, RNASEK, CKAP2L, TACR2, TMEM230, GCLM, CDK15, STX8, TUBA1A, RBFA, ELOVL5, PARD3, GSTM3,
HOXC6, NHSL1, CBX3, DEPDC4, NPR3, NECAB2, DNAJB1, IGHV3-23, NPTX2, KIFAP3, DNAJC24, PRIM1, YPEL1, HES4, LRRC34, ARPC1A, DHRS9, PLEKHG6, SLIRP-OT1, HSD17B10, SLX4IP, DTWD2, ZNF669, SHISA7, WDR46,
BCAM, RABGGTA, BOD1L1, NEURL4, RPL14, CUL9, TSSC4, RBM14, P2RY6, TUBB, KLHL24, PANX1, ZNF470, RFC4, HBQ1, H1-2, ISG20, H2BC9, NAALAD2, SH3GLB1, CAND2, IDH3B, PTCHD1, TIMM17A, CC2D1B,
C4orf33, CCT6B, GRK1, CBR3, C1QBP, MEGF9, PHPT1, LBX2, XTBD1, KLHL23, NDUFB7, UBB, SNAPC4, MAP4K2, SLC30A6, FLCN, UBA1, IFT20, KIAA2013, COL26A1, OPN1SW, PSRC1, SRGAP3, SDHAF4, CYB5R5,
DCP1A, MRGPRX4, TJP2, ECT2L, CIMAP3, TMEM154, PHF19, TAOK2, ZC3H14, PKP2, TNFRSF10D, FAM216A, VIPR2, COLGALT2, ERMARD, LCE3B, HROB, MPZL2, AKR1C1, JHY, C3AR1, DLEC1, TRUB2, EFHD2, AMMECR1,
PIGT, CLPX, CCDC63, RASIP1, ST6GALNAC5, SLC25A1, GCFC2, SLC26A4, FEM1C, SLC11A2, MRPL36, PHF23, NARF, GPX1, TTLL4, RTTN, MSRA, MUC5B, SLC17A5, PRRX1, COX20, TRPA1, PWWP2A, PTPRO, PHF24,
TIPE2, MRPS14, ATPAF1, MRRF, NCKIPSD, NAXD, ALDOC, SH3D19, MTNR1B, FANCB, LRR1, FANCE, FAM234B, TMEM64, THUMPD3, TATDN2, MANBAL, FBXL9P, HSPA4, NIPSNAP1, NIPSNAP3A, H2BC18, TRMT61B, CFAP299, MSH4,
NUSAP1, PIK3C2B, CAP1, MARCHF3, SYNGR4, SLC25A23, FBLN1, CDA, SLC17A4, ARL14EPL, DBNL, CBX5, SARS1, NUDT16L1, SECISBP2L, MCTP2, API5, C11orf21, SLC34A1, ZSCAN21, CT62, BTG4, SERF2, FBXL16, ZNF827,
ALKBH4, SRPRA, PLEKHM2, E2F4, ACBD5, A4GNT, PABPN1, RERE, SERPIND1, KEL, MRPS26, UBL4B, NEFM, LHX2, RYR1, MALSU1, ESF1, MTHFD2L, COQ10A, NTF4, NFATC1, FOXO4, MIDN, AGMAT, MTRFR,
TM6SF1, CLVS2, DHRS13, C5orf15, PROKR1, KLHL21, NCAPD2, CSRNP1, SMAD6, STIM1, DNAJC14, SGSM3, APLNR, LMF1, DSTYK, PTMS, NLRC5, LRP3, TMEM60, RPL6, EFHD1, PFDN4, ZNF382, FAM237B, TMEM131L,
ANKRD18B, IL1R1, TMEM186, EIF3G, HCLS1, ATF2, ATP6V1B2, UQCC6, VAPB, ZNF793, BPHL, FITM2, CEBPZOS, ANKRD31, COL12A1, DCLK2, ZNF766, COL1A1, HK2, ANXA11, GAREM1, GPAT3, UQCRH, SEC62, STAT3,
BMERB1, LSM5, AVL9, ARL5B, UBR3, NIBAN2, FAM222B, TICAM2, SKOR1, PDZD9, NISCH, KYNU, PPM1F, GLIS3, RORC, ANAPC5, HERC6, TANGO6, ERG28, PLCXD2, MLLT6, CTSA, C14orf132, MAGI3, WAS,
RNF5, CEACAM7, GNAO1, IRAK2, EGFLAM, CD83, PBX2, TOX2, DUSP7, CETN2, TTYH3, CD82, NPW, HECW1, ZNF236, ZSCAN25, EPB41L2, CCDC157, COPS9, ZNF280C, KIFBP, VTI1B, MEST, COPS7A, ARRDC1,
PGRMC2, AUTS2, SNRPF, NHEJ1, PANO1, BRSK1, CPNE3, PLIN2, SORCS3, TEX56P, CSF2RA, HMGXB4, JAKMIP2, RBFOX1, GEMIN4, CSNK1A1L, EVL, AHCYL1, STMN4, ACAD11, MED9, LYVE1, NRARP, ZNF526, RNASET2,
HABP2, COQ8A, VTN, SRI, SPAG17, CHKA, CEBPA, EPB41L1, PRRT1, SAV1, TRPC6, NEURL2, CABP1, SLC35D3, LIMS1, ZNF703, SLC35F6, GDPD2, PFKP, NFATC3, SEPTIN8, L3MBTL3, SGTA, MATR3, PLEKHM1,
POLR3F, ACADM, MTAP, B3GLCT, PFKM, MGAM, TINF2, PDCD1, FGF17, DDX54, TMEM163, SIPA1L2, SLC49A3, GSTM2, FBXO34, FNIP1, UST, FAM241A, GALC, CALML4, KDM4D, TXNDC12, FAM124A, AMPD2, ANKAR,
MTHFSD, LRRC61, CNKSR3, SMARCC2, TEKT3, PPARGC1A, RASGRP3, ZDHHC21, UBE3D, SERTAD3, MINDY1, MATCAP2, MSH3, EDEM3, CTNNBL1, POU3F2, C6orf136, SPOP, GLOD5, ATXN7, BCL2L11, TMEM81, ZNF621, PET117, KATNIP,
PIGF, CFAP77, TRBJ2-5, SLC41A3, ZNF480, YJU2, GPR35, PHC3, ITGA11, GJB3, ELMO2, TBC1D23, SMIM15, HSPA13, TP53I11, TMEM130, ABCG4, FXR1, MTHFS, HOXA10, UBE2D2, PCMTD2, ARHGDIB, TSPAN19, SLC6A9,
PDCD1LG2, DRG2, SLC35B4, DPYSL5, MAP1LC3B, F8, FRMD1, KRTCAP3, PCDH17, STK32B, SPTBN5, FASTKD2, ZNF384, NME7, CDC123, DOCK10, LASP1, CLK1, POFUT1, CBX4, GOT1, AZU1, GALT, MXI1, ZWILCH,
SNAI2, SYNRG, ZNG1E, ARHGDIA, CPLX3, ESYT2, GCN1, HPCAL1, COMMD10, EIF4A3, FADS3, MIDEAS, PDCL3, HMX1, ENPP1, EVI2A, KDR, TDRD10, KATNAL1, STMN3, ATG101, SIRT7, PHOX2A, BNIP3L, VDAC2,
SH3YL1, RIPK4, POU6F2, MTURN, ARHGEF7, FRMD6, HCST, RBM33, SLC41A2, TFDP1, TMEM267, GPCPD1, BSND, LRRC45, ANKRD34A, MATN1, TRAM1L1, ANAPC16, USHBP1, CFAP96, REELD1, ZNF318, SMIM36, CGB1, C1RL,
LDLR, TLCD3A, ZBTB42, PKD1, TICAM1, PLA2G4E, POLL, CECR2, ALG13, PHF3, RREB1, NUP50, SLC10A3, RYR3, LCOR, TPH2, PAN2, AFG2A, ZNF358, TAF8, VOPP1, TRAPPC13, SMU1, UTS2B, MSX1,
STX1A, NEK11, SLC9A2, IFI27L2, HSD17B1, LRRC56, RFX7, TLX1, ENO3, USP3, HTR1D, SYNJ1, GINM1, CTXN2, CCN3, SNX22, UBE2V2, RAD9A, C1orf52, MRPL51, CLEC2D, NOPCHAP1, PRDX4, CNGB1, RTRAF,
EIF4A1, USP54, CPNE1, PRKCI, ZNF426, NEK10, NT5C, SCARF2, PYCR3, MRPL14, ENGASE, CD63, AZIN2, SEC24C, PRMT2, AMDHD2, LNX1, RAC1, ARHGAP20, ZNF565, ACY1, HOPX, LYSMD2, KCTD6, LCN2,
SLC39A6, CFAP100, PSME2, FNBP1L, MCM2, SEMA3D, SIRT6, POLR2K, EDNRB, ADAMTS15, IMPACT, RASSF9, ZNF490, ESCO1, MROH2A, DAD1, MCL1, NFIC, BMP3, INPP5K, PSAP, HNRNPH2, ELL2, STK3, ENHO,
TRIB2, SLC38A5, ARHGAP12, RETSAT, CMTR1, SH3TC2, HPSE, FAM171A2, SEPTIN10, MVB12A, CES2, GATB, FAM182B, SMG6, PLA2G6, TMEM203, RMDN2, IFT52, NBPF9, OSBP2, SKIC2, FKBP9, OBSCN-AS1, TMEM106C, PLAAT5,
EFCAB10, ZNF184, ZNF628, CRK, ALPL, MFF, SRD5A1, COPS8, ALYREF, TMEM216, IMP3, TRAJ7, PRSS22, LPCAT4, SLC12A7, IPO13, TCAF1, POLR1F, ERRFI1, PCDHGB1, LUC7L3, MYPN, CA1, DYSF, VCPIP1,
CLSPN, ST13, GNL3L, TOGARAM2, TPP2, MYO1H, TOMM22, LIAT1, ERI2, GPI, IMPA2, WDFY4, CTXND1, EML5, EPS15L1, GOLGA3, CASP6, PIGH, CLDND2, WWC2, ZNF570, ARHGAP5, TTC12, ROBO3, HOMEZ,
HTR3C, KLHL10, FNDC4, RARB, KCNJ6, GYG1, ST18, KCNQ5, CGRRF1, DCDC2, C1S, CAB39L, SNX12, MTCH1, NXPH3, ACTL6B, AQP10, NDUFB9, PARL, TRAV8-2, SDK1, SLC19A1, MFSD8, MTBP, OGFR,
R3HCC1, NBPF15, DUSP4, POLR1D, SLC45A3, SH3BGRL, NOL10, SEC11C, RNF122, PPP4R2, CAMK1D, SLU7, MRAP2, TNK2, PDE11A, PSTPIP1, TENT4A, CASP8, JTB, MCFD2, NDUFAB1, CALR, TBCK, LINS1, COX19,
MC3R, CACNA1G, LOXL2, RASA1, STING1, PPIP5K2, HPN, ICAM2, ELOC, UTP11, UGP2, DALRD3, DEF6, EBF3, TENM4, SPN, STARD13, S100A1, ATL3, ADGRG2, ZNF398, PRAG1, CHST12, MAPRE2, SEC24B,
PHTF1, TRAPPC4, KRTAP19-3, PTPRB, H2AC25, ALKBH6, SNCA, LANCL1, RAD51B, TMEM242, NKX2-2, CDC73, CSTF2T, BOLA3, MAP3K7, C21orf58, LRRN1, DYNLT1, GHDC, TMED10, CLCN6, SRR, WSB1, SKA3, PDCD11,
MRPL9, TBCEL, ARMCX4, PRLR, OSBPL3, IP6K2, CEP85, APLN, FGD6, ALS2, NOC4L, SLC39A13, BUB1, CD53, PGC, MDS2, SLC43A3, PNPLA6, YARS1, PIEZO1, LRRFIP2, NOL3, CISD1, SLC35E1, OLIG3,
TNFSF14, PTPN13, ZNF808, TP53BP1, CDS1, HERC1, PCBP2, NVL, PARVG, PPP1R35, ERCC6L, MRPS17, UBASH3A, BRCA2, NXPH1, DUSP14, CAPRIN2, MEGF11, PRPF38B, GREB1L, LIPE, GNAZ, RCN2, RPL39L, CREB3L1,
MMADHC, MORC1, TXLNA, IRAK1, ARID3A, CRYZL1, TIGD4, VASH1, SENP5, PKD2L2, PRPF18, SSB, RHPN2, RPAP3, SUCNR1, CEBPG, WDR87, TNNI3, FYB2, INO80D, PRSS51, CEP295NL, KRT19, PLCH1, CXCL11,
CCNE2, ATP6V1D, TCEAL4, TMEM192, RPS5, HNRNPM, ST8SIA1, SRGN, C1QTNF3, ZNF485, CASTOR3P, AARSD1, ADAT2, TMEM184B, GPR158, FAM3D, SLC34A2, OR8D2, BRMS1L, ZNF582, CHRM3, CDR2, ZNF788P, GRHL3, COX14,
PIGS, KIF1C, KSR2, IRF2BP1, CCDC60, PROSER2, FZD5, ZBED5, LRRC23, IRF9, PATL1, CSRNP2, EEF1B2, LRPAP1, MMP24, MTFR1, HBEGF, ASB2, C16orf46, TMEM208, DIMT1, GNGT1, STEAP2, PIGY, TLN2,
KCNK1, IDI1, GNA11, TMEM88, PPP1R3B, COPS7B, MTERF2, NXT1, PXDC1, RIN2, MRAS, ZBTB16, GATA5, KDM4F, ZNF517, MKNK2, HDAC7, NUP88, ACSL4, SSUH2, DPYSL2, CALCR, OTUD1, MED10, EXOC5,
LPCAT1, A1BG, PTH1R, TIMM22, HAX1, LYPLAL1, MIER2, CBFA2T2, LDHC, LIMK2, FAM220A, MISP3, LIX1, MRM3, APBB3, GPR157, GAA, C14orf39, RNF157, RAB42, MFAP1, SCLY, UBTD2, FLT3LG, CHST10,
PIGV, POGLUT3, TYK2, ATOH1, TIMM8B, SIPA1L1, DDX55, FZD2, WWOX, DCXR, ESS2, SLC27A5, PYGB, ATG9B, NODAL, TCAF2C, HYCC2, USP8, C8orf88, ERH, SSNA1, KIAA1191, MRPS22, MICOS13, SP140,
PCSK1, KRT81, RDH14, ECM1, ALG6, ODAD3, GEMIN8, PPP2CA, LIN28B, VPS53, UBXN8, NDUFS8, ZNF879, IGF2BP3, HELT, ARID1A, RXYLT1, MIR1915HG, BDP1, RPUSD4, GALNT10, RIC8A, PDHB, IFI16, TTC31,
ATP5PO, TRIM11, NOSTRIN, SLC38A8, SLC35A1, FAM170B, CCDC62, PARG, LRRIQ3, B4GALNT2, CSPG4, PSMD11, ARHGEF26, POU2F3, DEAF1, KIF21B, KLHL12, PABIR1, VAMP7, CLDN12, IZUMO4, RPL27, NNMT, EEIG1, ZNF79,
KBTBD8, CAPN10, NUCLEOLIN, IKZF2, UXS1, KIF25, ANKLE2, SLC35A5, METTL1, DIP2B, CPSF3, MCMBP, DAGLA, MAP3K10, PCNT, NKX6-1, NAA25, RASEF, KRT13, CDC42EP3, COL4A4, ZBTB20, AP2A2, INTS9, C17orf58,
METTL14, RBM10, DYNC1LI2, HDGFL3, SULT1A1, MUC7, PRKD2, NUMA1, ZSCAN31, GPKOW, RIMS2, TCEA1, CBFB, JUNB, CCNB3, FEZF1, ZDHHC8, CHRNB4, SMAD5, BNC2, PPIF, SCG5, GRIP1, MICAL2, S1PR2,
UNC5B, TMEM8B, ARPC4-TTLL3, EPHA5, AIF1, DIPK1C, ZCCHC9, ST7, GLP1R, MICU3, ZNF641, DNAJC30, ING5, LRCOL1, SDK2, ERLIN2, HMMR, AFF1, USP28, FSCN1, CPAP, MRPS5, CSRNP3, RTF1, SP4,
ERI1, CXCL12, LRRC52, PBX3, ASB9, ITPRIP, C2CD4C, RRBP1, QTRT1, SLC26A9, KLF4, ADAMTS14, SLTM, ASAP3, THSD7B, FBXO28, SERTAD1, MRTFB, ZPR1, NCF2, RCC1L, FOSL2, C17orf75, IGFBP2, ACAT2,
PIK3CA, UQCC2, JMJD4, BCO2, NCSTN, CACNA2D4, PTDSS2, DNAI1, HERPUD1, DMRTB1, AAGAB, INHBB, VPS9D1, TRIM27, GLRX2, FRMPD2, ADAMTSL4, CEP44, RASD1, MAP2K2, FBXW2, ITPKB, ADNP2, ACTR8, GGA3,
ZSCAN12, PELI2, PLEKHB1, SCML4, AP3S1, NT5M, AFAP1L2, ZNF813, RPS6KA2, FCHSD1, PPP1R9B, EAF2, PHYHD1, ATP5F1B, LURAP1L, CALM2, ZMYND15, GLDC, ZKSCAN3, ADGRE5, WDR44, DNAJC27, PRUNE2, NR6A1, INIP,
ASB11, AP2A1, DNAJC11, ZNF16, KRT86, STK36, PAGR1, PPP2R1A, MRPS27, FGFBP3, SRXN1, CES1, TSR2, PNPO, KLHL22, OPTN, PGS1, APMAP, ZBTB8A, SERPINF1, SMOC1, PGGHG, TMC4, CABCOCO1, COMMD3,
KCNT1, BANP, NPM3, TMEM272, B3GNT5, KLHL11, SPA17, AMOT, FARP1, LRFN4, SELPLG, PRDM8, DNAJC2, HOXA3, CCT8, SLCO6A1, ASTN1, ATG16L1, CDCA8, HIVEP3, LAMA1, TRABD2B, PARVA, AXDND1, IPPK,
FERMT2, PAQR3, MFSD12, TCTN3, SAMHD1, PLRG1, METRN, RARS2, DSCR8, OR51D1, UBE3A, LTF, CLPTM1, NBR1, PCBP3, PROK1, TBX18, SUSD1, CAMKK1, CCT7, GREB1, TSG101, CKM, MORC3, SLC71A2,
ETV2, BEST3, RP9, MAGEH1, LGI4, FAM76B, ZNF740, ADAT3, PEBP1, SMTNL2, MIMS2, STT3A, SARNP, ASDURF, SCIN, RPL36, PEMT, PLD6, SF3B5, KNSTRN, POLR3K, SACK1D, PEA15, MARCHF8, FASTKD3,
CNOT12, PNMT, TIGD2, PLPP5, VSIG2, SMPD2, HS1BP3, DHRS12, MAT2A, TEC, ICA1L, HIF1A, C1QTNF12, CNTRL, BCL11A, FGF18, NUP43, GAMT, GPRIN1, SSR3, IGSF11, TMEM43, RAB11FIP5, BICD2, HAND2,
NKX1-1, DMGDH, RPS19BP1, NELFA, PLXNC1, FECH, BIRC3, KRTAP17-1, CAPG, TMEM62, PDCD2L, ANO8, RNF115, NKX3-2, CRACR2A, MAP2K1, LCMT2, HSPB8, TDRD12, ADRB1, ACADSB, TMOD2, CNNM3, CACUL1, TTC27,
HCAR3, HEBP2, BAALC, POLN, TSTD1, NPFFR2, GPR3, SWT1, MLLT3, WNT10B, TRMT5, MAP7, DNTTIP2, FBXO25, PES1, KCNC1, LRCH1, CELF6, BFSP2, C2orf78, NCAN, ERP29, PDZD4, FIGNL2, MRPS30
